Structure: spermatid
Species: Caenorhabditis remanei
Database: WormBase anatomy annotations
Description: An immature sperm cell which undergoes morphogenesis to form mature, amoeboid sperm.
Identifier: WBbt:0006800
Parent terms: is a germ cell

Genes expressed here (1):
- CRE29430: WBPaper00053548
